microRNA set: hsa04622 RIG I like receptor signaling pathway
Species: Homo sapiens
Database: miEAA, miRWalk Pathways mature

microRNAs (89):
hsa-let-7a-5p, hsa-let-7b-5p, hsa-let-7e-5p, hsa-let-7g-5p, hsa-miR-1-3p, hsa-miR-103a-3p, hsa-miR-106b-5p, hsa-miR-10a-5p, hsa-miR-122-5p, hsa-miR-1226-5p, hsa-miR-124-3p, hsa-miR-125a-5p, hsa-miR-125b-5p, hsa-miR-1260b, hsa-miR-130b-5p, hsa-miR-140-3p, hsa-miR-141-3p, hsa-miR-145-5p, hsa-miR-146a-5p, hsa-miR-146b-5p, hsa-miR-151a-3p, hsa-miR-155-5p, hsa-miR-15a-5p, hsa-miR-15b-5p, hsa-miR-16-5p,
hsa-miR-17-5p, hsa-miR-181a-5p, hsa-miR-181b-5p, hsa-miR-182-5p, hsa-miR-186-5p, hsa-miR-192-5p, hsa-miR-193b-3p, hsa-miR-195-5p, hsa-miR-196a-5p, hsa-miR-197-3p, hsa-miR-199a-3p, hsa-miR-199a-5p, hsa-miR-19a-3p, hsa-miR-19b-1-5p, hsa-miR-200a-3p, hsa-miR-200c-3p, hsa-miR-203a-3p, hsa-miR-204-5p, hsa-miR-20a-5p, hsa-miR-21-5p, hsa-miR-210-3p, hsa-miR-214-3p, hsa-miR-215-5p, hsa-miR-218-5p, hsa-miR-221-3p,
hsa-miR-223-3p, hsa-miR-23b-3p, hsa-miR-24-3p, hsa-miR-25-3p, hsa-miR-26a-5p, hsa-miR-26b-5p, hsa-miR-27a-3p, hsa-miR-27b-3p, hsa-miR-296-5p, hsa-miR-29b-3p, hsa-miR-30b-5p, hsa-miR-30e-3p, hsa-miR-30e-5p, hsa-miR-320a-3p, hsa-miR-324-5p, hsa-miR-328-3p, hsa-miR-331-3p, hsa-miR-335-5p, hsa-miR-339-5p, hsa-miR-33a-5p, hsa-miR-34a-5p, hsa-miR-373-3p, hsa-miR-375-3p, hsa-miR-421, hsa-miR-423-3p,
hsa-miR-424-5p, hsa-miR-484, hsa-miR-505-3p, hsa-miR-505-5p, hsa-miR-629-3p, hsa-miR-7-5p, hsa-miR-877-3p, hsa-miR-877-5p, hsa-miR-9-5p, hsa-miR-92a-3p, hsa-miR-92b-3p, hsa-miR-93-5p, hsa-miR-96-5p, hsa-miR-99a-5p
